Phenotype: sensitive to menadione in stationary phase
Species: Schizosaccharomyces pombe
Database: PomBase single-locus phenotype annotations
Description: A phenotype in which cells show increased sensitivity to menadione when the cell population is in stationary phase. Cells stop growing (and may die) at a concentration of menadione that allows wild type cells to grow.
Identifier: FYPO:0008001
Synonyms: sensitive to menadione during stationary phase
Parent terms: is a increased sensitivity to chemical in stationary phase

Genes whose perturbation gives this phenotype (1):
- rpb9 (DNA-directed RNA polymerase II core subunit Rpb9): rpb9delta (deletion, cell growth assay) PMID:35618649
